# RSL24D1

Organism: Homo sapiens
Source: miEAA, miRTarBase mature

microRNAs (18):
- hsa-miR-4717-3p
- hsa-miR-3163
- hsa-miR-374b-3p
- hsa-miR-3679-3p
- hsa-miR-411-3p
- hsa-miR-3924
- hsa-miR-4519
- hsa-miR-5692a
- hsa-miR-4274
- hsa-miR-6826-3p
- hsa-miR-32-3p
- hsa-miR-379-3p
- hsa-miR-6759-3p
- hsa-miR-29b-3p
- hsa-miR-4524b-5p
- hsa-miR-380-3p
- hsa-miR-382-3p
- hsa-miR-4524a-5p
